Gene list: TG(20:3n6/18:1(9Z)/20:3n6)
Species: Homo sapiens
Database: Harmonizome dataset HMDB Metabolites of Enzymes
Link: http://www.hmdb.ca/metabolites/HMDB53773
Set type: metabolite
Association: protein-metabolite associations by manual literature curation
Measurement: association by literature curation

Genes (34):
APOA1, APOA4, APOA5, APOB, APOC3, APOE, CD36, CEL, CES1, CETP, CPT1A, CPT1B, CPT2, DGAT1, DGAT2, LIPA, LIPC, LIPE, LIPF, LIPG, LPL, MGLL, MOGAT1, MOGAT2, MOGAT3,
MTTP, P4HB, PLB1, PNLIP, PNLIPRP1, PNLIPRP2, PNPLA3, PNPLA4, SLC27A1
